GRIN1 (Homo sapiens): relations recorded in curated interaction databases

GRIN1 interacts with ACTN2 (BIND/BioGRID/HPRD) [PMID 9009191, 9728925, 16510730]; ACTN4 (BioGRID) [PMID 16510730]; AKAP9 (HPRD) [PMID 9482789]; ANKK1 (BioGRID) [PMID 33961781]; ANKRD13C (BioGRID) [PMID 33961781]; APLP1 (BioGRID) [PMID 25683482]; APLP2 (BioGRID) [PMID 25683482]; APP (IntAct/BioGRID) [PMID 19811606, 23621516, 32814053]; BCL11B (BioGRID) [PMID 33961781]; BDKRB1 (IntAct/BioGRID) [PMID 28298427]; CACNA2D1 (BioGRID) [PMID 29921713]; CACNG2 (BioGRID) [PMID 11140673]; CALM1 (HPRD) [PMID 9728925]; CALM2 (HPRD) [PMID 9728925]; CALM3 (HPRD) [PMID 9728925]; CAMK2A (BioGRID/HPRD) [PMID 9694809, 10862698]; CAMK2G (BioGRID) [PMID 9670010]; CANX (BioGRID/HPRD) [PMID 14732708]; CDH2 (HPRD) [PMID 10862698]; CDS1 (BioGRID) [PMID 33961781]; CISD2 (BioGRID) [PMID 33961781]; CIT (HPRD) [PMID 10862698]; CLTC (HPRD) [PMID 10862698]; CNR2 (IntAct) [PMID 34749800]; CTNNB1 (HPRD) [PMID 10862698].
GRIN1 interacts with DCAF6 (BioGRID) [PMID 36688959]; DLG1 (BioGRID) [PMID 23864692]; DLG2 (HPRD) [PMID 10862698]; DLG3 (HPRD) [PMID 10862698]; DLG4 (IntAct/BioGRID/HPRD) [PMID 11937501, 12068077, 16767099, 17459877, 22375001]; DLGAP4 (HPRD) [PMID 10862698]; DNM1 (HPRD) [PMID 10862698]; DOCK1 (BioGRID) [PMID 33961781]; DOCK5 (BioGRID) [PMID 33961781]; DRD1 (HPRD) [PMID 12408866]; DUSP4 (HPRD) [PMID 10862698]; ELMO1 (BioGRID) [PMID 33961781]; ELMO2 (BioGRID) [PMID 33961781]; EPHB2 (BioGRID/HPRD) [PMID 11754835, 22544902]; EPHB4 (HPRD) [PMID 11136979]; ERBB4 (IntAct/HPRD) [PMID 16767099]; FBXO2 (BioGRID) [PMID 33961781]; FUS (IntAct/HPRD) [PMID 10862698, 32814053]; FYN (BioGRID) [PMID 9670010]; GPR88 (BioGRID) [PMID 33961781]; GPR89A (BioGRID) [PMID 33961781]; GPR89B (BioGRID) [PMID 33961781]; GRIN2A (BIND/IntAct/BioGRID/HPRD) [PMID 9721050, 11279200, 12191494, 12391275, 14602821, 14732708 and 9 more]; GRIN2B (IntAct/BioGRID/HPRD) [PMID 8139656, 11588171, 12391275, 15888440, 17459877, 18233995 and 4 more]; GRIN2C (BioGRID) [PMID 18233995].
GRIN1 interacts with GRIN2D (BioGRID/HPRD) [PMID 12191494, 18233995]; GRIN3A (BioGRID/HPRD) [PMID 11588171, 12391275, 17997397]; GRIN3B (BioGRID) [PMID 12008020, 14602821]; GRM5 (BioGRID) [PMID 30214040]; HNRNPU (HPRD) [PMID 10862698]; HRAS (HPRD) [PMID 10862698]; HSPA1A (HPRD) [PMID 10862698]; HSPA1B (HPRD) [PMID 10862698]; INA (HPRD) [PMID 10862698]; LNX1 (BioGRID) [PMID 22889411]; LRP8 (BioGRID/HPRD) [PMID 16332682]; MANEA (BioGRID) [PMID 33961781]; MAP2 (HPRD) [PMID 10862698]; MAP2K2 (HPRD) [PMID 10862698]; MT-ND2 (BioGRID) [PMID 15069201]; MYH9 (HPRD) [PMID 10862698]; NANOS1 (HPRD) [PMID 10862698]; NEFL (HPRD) [PMID 9425014]; NETO1 (BioGRID) [PMID 23621516]; NF1 (HPRD) [PMID 10862698]; NOTCH3 (BioGRID) [PMID 33961781]; NR1H4 (BioGRID) [PMID 19556342]; NTRK2 (BioGRID) [PMID 26253177]; PAGR1 (BioGRID) [PMID 19556342]; PLAT (HPRD) [PMID 15448144].
GRIN1 interacts with PLCB4 (IntAct) [PMID 16767099]; PLCG1 (HPRD) [PMID 16767099]; PPP2CB (HPRD) [PMID 11588171]; PPP2R1A (HPRD) [PMID 10862698]; PPP2R2A (HPRD) [PMID 10862698]; PRKCA (BioGRID) [PMID 9670010]; PRKCB (HPRD) [PMID 10862698]; PRKCE (HPRD) [PMID 10862698]; PRKCG (HPRD) [PMID 10862698]; PRKN (BioGRID) [PMID 30200940]; PTAFR (IntAct/BioGRID) [PMID 28298427]; PTPRK (BioGRID) [PMID 33961781]; RAP2A (HPRD) [PMID 10862698]; RGS9 (BioGRID) [PMID 16510730]; RNF123 (BioGRID) [PMID 29676528]; RPS6KA3 (HPRD) [PMID 10862698]; SH3RF1 (BioGRID) [PMID 29057721]; SLC1A1 (BioGRID) [PMID 17459877]; SP3 (HPRD) [PMID 14970236]; SPTAN1 (BioGRID/HPRD) [PMID 9670010]; SYNGAP1 (HPRD) [PMID 10862698]; TIAM1 (BIND) [PMID 15721239]; TJP1 (HPRD) [PMID 10862698]; TRAF3 (HPRD) [PMID 10862698].
GRIN1 is in a complex with CHRNA7 (CORUM) [PMID 29261717]; GRIN2A (IntAct) [PMID 14681455, 18184566, 19793963, 22246434, 24386575, 25556790 and 1 more]; GRIN2B (IntAct) [PMID 14681455, 18184566, 19793963, 22246434, 24386575, 24876489 and 2 more]; GRIN2C (IntAct) [PMID 14681455, 18184566, 19793963, 22246434, 24386575, 24462099 and 2 more]; GRIN2D (IntAct) [PMID 14681455, 18184566, 19793963, 22246434, 24386575, 24462099 and 2 more]; TIAM1 (CORUM) [PMID 15721239].